voltage-gated channel activity
Sus scrofa, Gene Ontology annotations

Enables the transmembrane transfer of a solute by a channel whose open state is dependent on the voltage across the membrane in which it is embedded.

Identifier: GO:0022832
Parent terms: is a gated channel activity
Child terms with annotated genes: voltage-gated monoatomic ion channel activity (159)
Aspect: molecular function
Evidence codes: IEA electronic annotation; ISS sequence or structural similarity

Genes annotated directly (1):
- VDAC1 (voltage dependent anion channel 1): enables, ISS

Genes annotated directly: enables, IEA (6):
- TPCN1 (two pore segment channel 1)
- TMEM266 (transmembrane protein 266)
- CALHM6 (calcium homeostasis modulator family member 6)
- CALHM3 (calcium homeostasis modulator 3)
- CALHM1 (calcium homeostasis modulator 1)
- TPCN2 (two pore segment channel 2)

Further genes annotated to more specific terms (155):
A0A5G2RAL2, A0A8W4FDY7, A0A8W4FG15, A0A8W4FKB8, CACHD1, CACNA1A, CACNA1B, CACNA1C, CACNA1D, CACNA1E, CACNA1F, CACNA1G, CACNA1H, CACNA1I, CACNA1S, CACNA2D1, CACNA2D2, CACNA2D3, CACNA2D4, CACNB1, CACNB2, CACNB3, CACNB4, CACNG1, CACNG2,
CACNG3, CACNG4, CACNG5, CACNG7, CACNG8, CATSPER1, CATSPER2, CATSPER3, CLCN1, CLCN2, CLCN4, CLCN5, CLCN6, CLCNK, CNGA2, CNGA4, DDX23, F1SSK0, F1STT1, GPHRA, GRIN1, GRIN2A, GRIN2B, GRIN2C, GRIN2D,
GRIN3A, GRIN3B, HCN1, HCN2, HCN3, HCN4, HVCN1, KCNA1, KCNA10, KCNA2, KCNA3, KCNA4, KCNA5, KCNA6, KCNA7, KCNAB1, KCNAB2, KCNAB3, KCNB1, KCNB2, KCNC1, KCNC2, KCNC3, KCNC4, KCND1,
KCND2, KCND3, KCNE1, KCNE2, KCNE3, KCNE4, KCNE5, KCNF1, KCNG1, KCNG2, KCNG3, KCNG4, KCNH1, KCNH2, KCNH3, KCNH4, KCNH5, KCNH6, KCNH7, KCNH8, KCNJ1, KCNJ10, KCNJ11, KCNJ12, KCNJ13,
KCNJ14, KCNJ15, KCNJ16, KCNJ2, KCNJ3, KCNJ4, KCNJ5, KCNJ6, KCNJ8, KCNJ9, KCNK1, KCNK10, KCNK12, KCNK13, KCNK16, KCNK17, KCNK3, KCNK4, KCNK5, KCNK6, KCNK7, KCNK9, KCNMA1, KCNN3, KCNQ1,
KCNQ2, KCNQ3, KCNQ4, KCNQ5, KCNS1, KCNS2, KCNS3, KCNT2, KCNV1, KCNV2, LRRC26, LRRC3, LRRC38, LRRC3C, LRRC52, LRRC55, OPRM1, PKD2, RYR1, SCN2B, SLC17A3, SNAP25, TMC1, TMC2, TMC4,
TMEM37, TMEM43, TSPOAP1, VDAC2, VDAC3
